Organism: Homo sapiens
Source: Enrichr library lncHUB lncRNA Co-Expression
Set type: genes whose expression correlates most with the named gene across public RNA-seq samples
Resource: https://amp.pharm.mssm.edu/lnchub/

Genes (100):
- ALMS1 (ALMS1 centrosome and basal body associated protein)
- ANKRD36B (ankyrin repeat domain 36B)
- BLTP1 (bridge-like lipid transfer protein family member 1)
- BRAF (B-Raf proto-oncogene, serine/threonine kinase)
- C20orf144 (chromosome 20 open reading frame 144)
- CCDC144A (coiled-coil domain containing 144A)
- DDI2 (DDI proteasomal shuttling factor 2)
- DGKI (diacylglycerol kinase iota)
- DMXL1 (Dmx like 1)
- ELK4 (ETS transcription factor ELK4)
- ELOA2 (elongin A2)
- EPHA6 (EPH receptor A6)
- ERCC6L2 (ERCC excision repair 6 like 2)
- ETDC (embryonic testis differentiation homolog C)
- FAT3 (FAT atypical cadherin 3)
- GOLGB1 (golgin B1)
- H4C16 (H4 histone 16)
- HECTD4 (HECT domain E3 ubiquitin protein ligase 4)
- KIAA1210 (KIAA1210)
- KIAA1328 (KIAA1328)
- KMT2C (lysine methyltransferase 2C)
- LRRC9 (leucine rich repeat containing 9)
- MGA (MAX dimerization protein MGA)
- NFIA (nuclear factor I A)
- OPHN1 (oligophrenin 1)
- OR11H1 (olfactory receptor family 11 subfamily H member 1)
- OR11H12 (olfactory receptor family 11 subfamily H member 12)
- OR11H2 (olfactory receptor family 11 subfamily H member 2)
- OR14C36 (olfactory receptor family 14 subfamily C member 36)
- OR1B1 (olfactory receptor family 1 subfamily B member 1)
- OR1L4 (olfactory receptor family 1 subfamily L member 4)
- OR1L6 (olfactory receptor family 1 subfamily L member 6)
- OR2A2 (olfactory receptor family 2 subfamily A member 2)
- OR2AK2 (olfactory receptor family 2 subfamily AK member 2)
- OR2L8 (olfactory receptor family 2 subfamily L member 8)
- OR2T4 (olfactory receptor family 2 subfamily T member 4)
- OR4F3 (olfactory receptor family 4 subfamily F member 3)
- OR51A2 (olfactory receptor family 51 subfamily A member 2)
- OR51A4 (olfactory receptor family 51 subfamily A member 4)
- OR51A7 (olfactory receptor family 51 subfamily A member 7)
- OR51B6 (olfactory receptor family 51 subfamily B member 6)
- OR51C1 (olfactory receptor family 51 subfamily C member 1)
- OR51F1 (olfactory receptor family 51 subfamily F member 1)
- OR51F2 (olfactory receptor family 51 subfamily F member 2)
- OR51G1 (olfactory receptor family 51 subfamily G member 1)
- OR51G2 (olfactory receptor family 51 subfamily G member 2)
- OR51L1 (olfactory receptor family 51 subfamily L member 1)
- OR51M1 (olfactory receptor family 51 subfamily M member 1)
- OR51S1 (olfactory receptor family 51 subfamily S member 1)
- OR51T1 (olfactory receptor family 51 subfamily T member 1)
- OR52B6 (olfactory receptor family 52 subfamily B member 6)
- OR52H1 (olfactory receptor family 52 subfamily H member 1)
- OR52R1 (olfactory receptor family 52 subfamily R member 1)
- OR5P2 (olfactory receptor family 5 subfamily P member 2)
- OR5P3 (olfactory receptor family 5 subfamily P member 3)
- PBOV1 (prostate and breast cancer overexpressed 1)
- PDE11A (phosphodiesterase 11A)
- PDE4D (phosphodiesterase 4D)
- PHC3 (polyhomeotic homolog 3)
- PLCZ1 (phospholipase C zeta 1)
- POTEB (POTE ankyrin domain family member B)
- POTEB2 (POTE ankyrin domain family member B2)
- POTEB3 (POTE ankyrin domain family member B3)
- POTEG (POTE ankyrin domain family member G)
- POTEH (POTE ankyrin domain family member H)
- POTEI (POTE ankyrin domain family member I)
- POTEM (POTE ankyrin domain family member M)
- PRSS48 (serine protease 48)
- RYR2 (ryanodine receptor 2)
- SETBP1 (SET binding protein 1)
- SHPRH (SNF2 histone linker PHD RING helicase)
- SLC26A5 (solute carrier family 26 member 5)
- SPATA31G1 (SPATA31 subfamily G member 1)
- SPMIP2 (sperm microtubule inner protein 2)
- STX17 (syntaxin 17)
- TAS2R13 (taste 2 receptor member 13)
- TAS2R3 (taste 2 receptor member 3)
- TAS2R30 (taste 2 receptor member 30)
- TAS2R31 (taste 2 receptor member 31)
- TENM1 (teneurin transmembrane protein 1)
- TNRC6B (trinucleotide repeat containing adaptor 6B)
- TTC6 (tetratricopeptide repeat domain 6)
- TUT7 (terminal uridylyl transferase 7)
- USF3 (upstream transcription factor family member 3)
- UTRN (utrophin)
- VPS13B (vacuolar protein sorting 13 homolog B)
- WDR93 (WD repeat domain 93)
- ZBTB16 (zinc finger and BTB domain containing 16)
- ZBTB20 (zinc finger and BTB domain containing 20)
- ZFHX3 (zinc finger homeobox 3)
- ZNF460 (zinc finger protein 460)
- ZNF462 (zinc finger protein 462)
- ZNF483 (zinc finger protein 483)
- ZNF532 (zinc finger protein 532)
- ZNF577 (zinc finger protein 577)
- ZNF589 (zinc finger protein 589)
- ZNF649 (zinc finger protein 649)
- ZNF782 (zinc finger protein 782)
- ZNF827 (zinc finger protein 827)
- ZNF852 (zinc finger protein 852)

Set: LINC02024
